Organism: Homo sapiens
Source: miEAA, miRWalk GO mature

microRNAs (12):
- hsa-let-7b-5p
- hsa-let-7e-5p
- hsa-miR-124-3p
- hsa-miR-16-5p
- hsa-miR-186-5p
- hsa-miR-196a-5p
- hsa-miR-26b-5p
- hsa-miR-30a-5p
- hsa-miR-335-5p
- hsa-miR-34a-5p
- hsa-miR-484
- hsa-miR-9-5p

microRNA set: GO0001533 cornified envelope
